PD158136
Homo sapiens, Probes & Drugs

Targets (9):
- XK (X-linked Kx blood group antigen, Kell and VPS13A binding protein): biochemical pActivity 4.34
- MAOB (monoamine oxidase B): biochemical pActivity 5.86
- LMNA (lamin A/C): biochemical pActivity 4.85
- MAPT (microtubule associated protein tau): biochemical pActivity 4.8
- FTL (ferritin light chain): biochemical pActivity 4.3
- MEN1 (menin 1): biochemical pActivity 4.95
- RORC (RAR related orphan receptor C): biochemical pActivity 5.25
- KMT2A (lysine methyltransferase 2A): biochemical pActivity 4.95
- SKA: biochemical pActivity 5.67
